Organism: Homo sapiens
Source: Harmonizome dataset DrugBank Drug Targets
Set type: drug
Association: protein-drug associations by manual literature curation
Measurement: association by literature curation

Genes (9):
ACHE CHRM1 DRD1 DRD2 HTR2A HTR2B HTR2C MAOA SLC6A4

Set: Minaprine
Link: http://www.drugbank.ca/drugs/DB00805
